Relations of Homo sapiens EDEM3 in curated interaction databases, through Pathway Commons

EDEM3 interacts with ALOXE3 (IntAct/BioGRID) [PMID 28514442, 33961781]; ANGPTL7 (IntAct/BioGRID) [PMID 28514442, 33961781]; BTNL2 (BioGRID) [PMID 33961781]; CA6 (BioGRID) [PMID 33961781]; CALR (BioGRID) [PMID 28366632]; CANX (BioGRID) [PMID 28366632]; CBLN4 (BioGRID) [PMID 33961781]; CD70 (BioGRID) [PMID 33961781]; CDC37 (BioGRID) [PMID 28366632]; CDHR4 (BioGRID) [PMID 33961781]; CEACAM8 (BioGRID) [PMID 33961781]; CFC1 (BioGRID) [PMID 33961781]; CHST8 (BioGRID) [PMID 33961781]; CLEC2B (BioGRID) [PMID 33961781]; COPA (BioGRID) [PMID 28366632]; COPB1 (BioGRID) [PMID 28366632]; COPB2 (BioGRID) [PMID 28366632]; DDOST (BioGRID) [PMID 28366632]; DEFA1 (IntAct/BioGRID) [PMID 28514442, 33961781]; DEFA1B (IntAct/BioGRID) [PMID 28514442, 33961781]; DISC1 (IntAct) [PMID 31413325]; DNAJB9 (BioGRID) [PMID 33961781]; DNAJC10 (BioGRID) [PMID 28366632]; ECPAS (BioGRID) [PMID 28366632]; EDEM1 (BioGRID) [PMID 32423001].
EDEM3 interacts with EDEM2 (BioGRID) [PMID 28366632]; ELSPBP1 (BioGRID) [PMID 33961781]; EMC1 (BioGRID) [PMID 28366632]; EMC2 (BioGRID) [PMID 28366632]; EMC3 (BioGRID) [PMID 28366632]; ERAP1 (BioGRID) [PMID 28366632]; ERGIC2 (BioGRID) [PMID 28366632]; ERLEC1 (BioGRID) [PMID 28366632]; ERLIN1 (BioGRID) [PMID 28366632]; ERLIN2 (BioGRID) [PMID 28366632]; ERP29 (BioGRID) [PMID 28366632]; ERP44 (BioGRID) [PMID 28366632]; FBXO6 (BioGRID) [PMID 22268729, 32409323]; FIBIN (BioGRID) [PMID 33961781]; FPR1 (BioGRID) [PMID 33961781]; GANAB (BioGRID) [PMID 28366632]; GGH (BioGRID) [PMID 33961781]; GP9 (BioGRID) [PMID 33961781]; GPIHBP1 (BioGRID) [PMID 33961781]; GPR182 (BioGRID) [PMID 33961781]; GPR45 (BioGRID) [PMID 33961781]; GXYLT1 (BioGRID) [PMID 33961781]; HNF4A (BIND) [PMID 14988562]; HSP90B1 (BioGRID) [PMID 28366632]; HSPA1L (BioGRID) [PMID 28366632].
EDEM3 interacts with HSPA4L (BioGRID) [PMID 28366632]; HSPA5 (BioGRID) [PMID 28366632]; HSPA8 (BioGRID) [PMID 28366632]; HSPB1 (BioGRID) [PMID 28366632]; HSPBP1 (BioGRID) [PMID 28366632]; HSPD1 (BioGRID) [PMID 28366632]; HSPH1 (BioGRID) [PMID 28366632]; HULC (BioGRID) [PMID 32572027]; HYOU1 (BioGRID) [PMID 28366632]; IL5RA (BioGRID) [PMID 33961781]; ISLR (BioGRID) [PMID 33961781]; KLK15 (BioGRID) [PMID 33961781]; LGI1 (BioGRID) [PMID 33961781]; LLCFC1 (BioGRID) [PMID 33961781]; LMAN1 (BioGRID) [PMID 28366632]; LRPPRC (IntAct/BioGRID) [PMID 26496610]; LY9 (BioGRID) [PMID 33961781]; LYZL2 (BioGRID) [PMID 33961781]; MAN2A1 (BioGRID) [PMID 28366632]; MFAP4 (BioGRID) [PMID 33961781]; MOGS (BioGRID) [PMID 28366632]; NCR3 (BioGRID) [PMID 33961781]; NEDD4L (BioGRID) [PMID 28366632]; NTRK1 (BioGRID) [PMID 25921289]; NUDCD1 (IntAct) [PMID 29021621].
EDEM3 interacts with OS9 (IntAct/BioGRID) [PMID 28366632, 28514442]; P2RY10 (BioGRID) [PMID 33961781]; P2RY8 (BioGRID) [PMID 33961781]; P4HB (BioGRID) [PMID 29784879]; PBXIP1 (BioGRID) [PMID 33961781]; PDIA3 (BioGRID) [PMID 28366632]; PDIA4 (BioGRID) [PMID 28366632]; PI15 (BioGRID) [PMID 33961781]; PLD3 (BioGRID) [PMID 35007762]; PRG2 (BioGRID) [PMID 33961781]; PRKCSH (BioGRID) [PMID 28366632]; PSMD1 (BioGRID) [PMID 28366632]; PSMD5 (BioGRID) [PMID 28366632]; RIPK4 (IntAct/BioGRID) [PMID 26972000]; RPN1 (BioGRID) [PMID 28366632]; RPN2 (BioGRID) [PMID 28366632]; SAE1 (BioGRID) [PMID 28366632]; SDF2L1 (BioGRID) [PMID 33961781]; SEC13 (BioGRID) [PMID 28366632]; SEL1L (BioGRID) [PMID 24910992, 28366632]; SERPINA1 (BioGRID) [PMID 29784879]; SERPINH1 (BioGRID) [PMID 28366632]; SHH (BioGRID) [PMID 24910992]; SHISAL1 (BioGRID) [PMID 33961781]; SRPRA (BioGRID) [PMID 28366632].
EDEM3 interacts with SSR1 (BioGRID) [PMID 28366632]; STT3A (BioGRID) [PMID 28366632]; STT3B (BioGRID) [PMID 28366632]; TGOLN2 (BioGRID) [PMID 28366632, 35696571]; TM2D3 (BioGRID) [PMID 33961781]; TMEM106B (BioGRID) [PMID 33545068]; TMEM87A (BioGRID) [PMID 33961781]; TMPRSS2 (BioGRID) [PMID 34709727]; TMPRSS4 (BioGRID) [PMID 34709727]; TNIK (IntAct) [PMID 31413325]; TRA (BioGRID) [PMID 29784879]; TRAP1 (BioGRID) [PMID 28366632]; TRAV20 (BioGRID) [PMID 33961781]; TRIM33 (BioGRID) [PMID 31753913]; TRIM66 (BioGRID) [PMID 31753913]; TRIM67 (BioGRID) [PMID 36215168]; TXNDC5 (BioGRID) [PMID 29784879]; UBA1 (BioGRID) [PMID 28366632]; UBA2 (BioGRID) [PMID 28366632]; UPK2 (BioGRID) [PMID 33961781]; VCPIP1 (BioGRID) [PMID 28366632].